Organism: Mus musculus
Source: Gene Ontology annotations
Aspect: biological process
Evidence codes: IMP mutant phenotype; ISO sequence orthology; ISS sequence or structural similarity

Genes annotated directly (5):
- Chp1 (calcineurin-like EF hand protein 1): involved in, ISS
- Errfi1 (ERBB receptor feedback inhibitor 1): involved in, ISS; ISO
- Gfra2 (glial cell line derived neurotrophic factor family receptor alpha 2): involved in, ISO
- Jun (Jun proto-oncogene, AP-1 transcription factor subunit): acts upstream of or within, IMP PMID:16916642
- Ptprc (protein tyrosine phosphatase receptor type C): acts upstream of or within, IMP (negatively regulates protein autophosphorylation) PMID:7499277; IMP (negatively regulates protein autophosphorylation) PMID:8175795; IMP (negatively regulates protein autophosphorylation; has input Fyn) PMID:8175795

GO term: negative regulation of protein autophosphorylation
Any process that stops, prevents or decreases the rate of the phosphorylation by a protein of one or more of its own residues.
Identifier: GO:0031953
Synonyms: down regulation of protein amino acid autophosphorylation; down-regulation of protein amino acid autophosphorylation; downregulation of protein amino acid autophosphorylation; negative regulation of protein amino acid autophosphorylation
Parent terms: is a negative regulation of protein phosphorylation; is a regulation of protein autophosphorylation
Regulates: negatively regulates protein autophosphorylation
